Organism: Homo sapiens
Source: Enrichr library Orphanet Augmented 2021
Set type: genes associated with a disease
Resource: http://www.orphadata.org/

Genes (101):
AC013461, ACO1, ADAM9, ADK, ANKRD1, ANO6, ANXA5, AOX1, ARF4, AVEN, BAG2, C1GALT1C1, C5orf15, CALU, CAV1, CAV2, CD109, CD59, CLIC4, CNIH1, COMMD8, COPB1, COPZ2, CTNNAL1, DERA,
DNAJB4, DYRK3, EIF2S1, EOGT, ERLIN1, EVA1A, FAM114A1, FAM114A2, FNDC3B, FOSL1, GBE1, GCLM, GINM1, GLRX2, GTF2H1, HADHB, HIBADH, IER3IP1, IKBIP, ITGB1, ITGBL1, KCTD9, KDELR3, LACTB, LACTB2,
LDHA, LGALS1, LMAN1, LOX, MGAT2, MMADHC, MOSPD1, NANP, NEK7, NNMT, NT5E, OSTC, P4HA1, PDCD1LG2, PELO, PIGK, PRDX4, RECQL, REXO2, RRM2B, RTL3, RWDD4, S100A3, SEC23A, SERPINE1,
SLC38A2, SNAPC1, SRPX, SRPX2, SSR3, SUCLG2, SYNC, TAF13, TBC1D23, TFB2M, TFPI2, TMED7, TMEM263, TNFRSF12A, TRAM1, TRAM2, TUBB6, TWSG1, TXNDC9, TXNRD1, UAP1, USO1, VDAC1, VEGFC, YIPF5,
ZMPSTE24

Gene set: Adult polyglucosan body disease ORPHA:206583
